Organism: Homo sapiens
Source: Harmonizome dataset GO Molecular Function Annotations 2025
Set type: molecular function
Association: gene-molecular function associations from curated gene annotations
Measurement: association by literature curation

Genes (21):
ABHD5, AGPAT1, AGPAT2, AGPAT3, AGPAT4, AGPAT5, CRLS1, GPAT2, GPAT3, GPAT4, LCLAT1, LPCAT1, LPCAT2, LPCAT3, LPCAT4, LPGAT1, MBOAT1, MBOAT2, MBOAT7, PNPLA3, TAFAZZIN

Gene list: 1-acylglycerol-3-phosphate O-acyltransferase activity
Catalysis of the reaction: acyl-CoA + 1-acyl-sn-glycerol-3-phosphate = CoA + 1,2-diacyl-sn-glycerol-3-phosphate. (Gene Ontology, GO_0003841)
Link: http://amigo.geneontology.org/amigo/term/GO:0003841
